Disease: oblique facial clefting 1
Species: Xenopus laevis
Database: Alliance of Genome Resources disease annotations
Description: An orofacial cleft characterized by a congenital unilateral or bilateral oculo-facial defect beginning at the upper lip lateral to the Cupid's bow, then running lateral to the nasal wing, ending at the the lower eyelid lateral to the inferior punctum that has material basis in heterozygous mutation in the SPECC1L gene on chromosome 22q11.23.
Identifier: DOID:0111706
Synonyms: OBLFC1; oblique facial clefts; Oculomaxillofacial Dysostosis; oculomaxillofacial dysplasia with oblique facial clefts; Richieri Costa Gorlin syndrome; Tessier number 4 facial cleft
Parent terms: is a orofacial cleft; is a autosomal dominant disease; is a Crouzon syndrome; is a Maxillofacial Abnormalities; is a Eye Abnormalities
Evidence codes: IEA electronic annotation

Associated genes (2):
- specc1l.L (sperm antigen with calponin homology and coiled-coil domains 1-like L homeolog): implicated via orthology, IEA based on SPECC1L (Hsa)
- specc1l.S (sperm antigen with calponin homology and coiled-coil domains 1-like S homeolog): implicated via orthology, IEA based on SPECC1L (Hsa)
